GO term: cysteine-type endopeptidase inhibitor activity
Species: Gallus gallus
Database: Gene Ontology annotations
Description: Binds to and stops, prevents or reduces the activity of a cysteine-type endopeptidase.
Identifier: GO:0004869
Parent terms: is a endopeptidase inhibitor activity
Child terms with annotated genes: calcium-dependent cysteine-type endopeptidase inhibitor activity (2)
Aspect: molecular function
Evidence codes: IBA biological aspect of ancestor; IEA electronic annotation

Genes annotated directly (1):
- PTTG2 (pituitary tumor-transforming 2): enables, IBA; IEA

Genes annotated directly: enables, IEA (8):
AHSG, BIRC6, BIRC8, CSTB, FETUB, HRG, SPOCK1, TF

Genes annotated directly: enables, IEA; IBA (5):
- CST3 (cystatin C)
- CST7 (cystatin F)
- CSTA (cystatin A)
- KNG1 (kininogen 1)
- R4GLT1

Further genes annotated to more specific terms (2):
CAPN2 CAST
